# PMC9304422-41698 2022 295 MOESM3 ESM.xlsx-DM MemoryBcells-Genes DMPK

Organism: Homo sapiens
Source: Enrichr library Rummagene kinases
Set type: gene sets mined from supplementary tables of open-access papers
Resource: https://rummagene.com/

Genes (766):
AADAT, ABCC8, ABCG5, ACOXL, ACSS3, ACTA1, ACTN2, ADAM12, ADAMTS15, ADAMTS16, ADAMTS17, ADAMTS18, ADAMTS5, ADAMTS9, ADAMTSL3, ADCY2, ADCY5, ADCY9, ADGRA1, ADGRL2, ADORA2B, ADRA1A, ADRB1, AGAP1, AGBL4,
AJAP1, ALDH1A2, ALDH1L1, ALKAL1, ALPL, ALX1, ALX4, AMER3, AMPH, ANKK1, ANKS1B, ANO5, ANO9, ANPEP, ARHGDIG, ARHGEF10, ARL4C, ARMC5, ARRDC4, ASCL2, ASTN1, ATP10A, B3GAT2, B4GALNT1, BACE1,
BAHCC1, BANP, BARX2, BICC1, BMPR1B, BNC1, BOK, BRSK1, BTBD3, BTNL9, C1QC, C1QL2, CA10, CA4, CABCOCO1, CACNA1A, CACNB4, CACNG7, CADPS, CALCR, CALN1, CALY, CARD10, CAV2, CBFA2T3,
CBLN1, CBLN4, CCDC39, CD164L2, CDH11, CDH22, CDH8, CELF4, CELSR1, CELSR3, CES4A, CHCHD6, CHP2, CHST8, CIDEA, CLEC14A, CLEC2L, CLVS2, CNNM1, CNTN4, COBL, COL12A1, COL13A1, COL18A1, COL23A1,
COL24A1, COL25A1, COL2A1, COL4A1, COL4A2, COL5A1, COLEC11, COX6B2, CPLX2, CPNE8, CPZ, CRABP1, CRHBP, CRMP1, CRTAC1, CRYBA2, CSMD1, CTNNA2, CTNND2, CTSL, CTSV, CTTNBP2, CWH43, CXCL1, CXCL2,
CXCL3, CYP24A1, CYP26B1, CYP26C1, CYP2S1, CYP7B1, DAB1, DACT1, DBX2, DCLK1, DDX25, DENND3, DEUP1, DIO3, DKK2, DLGAP1, DLK1, DMRTA2, DNAAF3, DNAH14, DNAH17, DNAJC6, DNALI1, DOC2B, DOCK1,
DOCK6, DOK5, DOK6, DPP10, DPP6, DPYSL4, DRD1, DRD4, DRD5, DSC2, DSC3, DSCAM, DSEL, DUOX1, DUSP26, DUSP4, DYSF, DZIP1, EBF2, EBF3, ECEL1, ECRG4, EDIL3, EDN3, EDNRB,
EFS, EGFR, EGLN3, ELAVL2, ELAVL4, ELOVL2, EMILIN3, EMX2, EN2, EPB41L3, EPHA10, EPHA5, EPHA6, EPHA7, ERC2, ERN2, ERRFI1, ESRRG, ETV1, EVX1, EVX2, EYA4, FAAP20, FAM110C, FAM149A,
FAM163A, FAM174B, FAM47E, FAM47E-STBD1, FAT1, FBLL1, FBLN2, FBN2, FBXO39, FERD3L, FEV, FEZF2, FFAR4, FGF12, FGF3, FGFR2, FGFR4, FHL2, FKBP9, FLRT2, FLT4, FMN2, FOXA1, FOXA2, FOXB1,
FOXB2, FOXD3, FOXD4, FOXD4L1, FOXD4L3, FOXD4L4, FOXD4L5, FOXD4L6, FOXE1, FOXE3, FOXF2, FOXI1, FOXI2, FOXI3, FREM2, FRZB, FZD10, FZD2, FZD8, GABBR2, GABRA4, GABRA5, GABRB3, GAK, GALNT17,
GALR1, GALR2, GAS1, GATA4, GATA5, GATA6, GBX2, GCC1, GDA, GDF6, GDNF, GFPT2, GFRA1, GJD2, GLI3, GLRA1, GNAS, GNG7, GOLGA7B, GPC6, GPR149, GPR26, GRAMD2A, GRB10, GREB1L,
GRHL2, GRIA4, GRID2, GRIK3, GRIN1, GRM5, GRM6, GRP, GSC, GSX1, GUCY1B1, H2BC5, HAPLN1, HCN1, HECW1, HECW2, HELT, HEYL, HIF3A, HLA-DQB1, HLA-DQB2, HMCN1, HMGCLL1, HOXA9, HOXB8,
HOXC13, HOXC4, HOXC9, HOXD1, HOXD11, HOXD12, HOXD13, HOXD3, HOXD8, HOXD9, HPCAL4, HPSE2, HS3ST1, HS3ST3A1, HS3ST4, HS6ST3, HTR1B, HTR4, HTRA1, HTRA3, HYDIN, ID4, IDUA, IGDCC4, IGF1R,
IGF2BP1, IGFBP2, IGFBP7, IGFN1, IGLON5, IGSF21, IHH, INPP5A, INSC, INTS11, IRF6, IRX2, IRX4, IRX5, ISL1, ISLR2, ISM1, ITGA8, KANK4, KBTBD11, KCNA4, KCNA7, KCNB1, KCNIP4, KCNJ5,
KCNK4, KCNK9, KCNMA1, KCNQ1, KCNV1, KDR, KIAA1217, KIF17, KIF19, KIF26A, KITLG, KLK10, KY, L3MBTL4, LAD1, LAMA3, LAMB1, LAMP5, LATS2, LBX1, LCA5, LEPR, LHFPL3, LHX1, LHX2,
LHX3, LHX4, LHX5, LHX8, LIMCH1, LIPG, LMX1A, LPL, LRAT, LRATD1, LRIG3, LRP3, LRRC3B, LRRC8E, LRRN4CL, LTBP4, LUZP2, LY6H, LYPD1, MACROD2, MAD2L2, MAFB, MALL, MANEAL, MAPK15,
MAPT, MAST1, MATN3, MCF2L, MEDAG, MEGF10, MEIOC, MEIS1, MFAP3L, MGRN1, MINAR1, MKX, MMP17, MMP9, MNX1, MOCS1, MPPED1, MPV17L, MSX1, MTARC2, MTMR7, MYH14, MYOD1, MYRIP, NALCN,
NALF1, NAT14, NAV2, NBEA, NDRG4, NEBL, NEFH, NEFL, NEFM, NELL1, NES, NETO1, NEU4, NEUROG1, NFIB, NFIX, NGB, NHLH2, NINL, NKX2-1, NKX2-2, NKX2-8, NKX3-2, NKX6-1, NKX6-2,
NLGN4X, NLGN4Y, NOTCH3, NOVA1, NPAS2, NPBWR1, NPR3, NPTX2, NR1D1, NR2E1, NRG1, NRSN1, NTM, OBSCN, OBSL1, OLIG1, OLIG2, OLIG3, ONECUT2, ONECUT3, OPCML, OPRK1, OSBPL1A, OTX2, P2RY6,
P3H2, PAPPA, PARD3, PAX1, PAX3, PAX5, PAX6, PAX9, PCDH10, PCDH11X, PCDH11Y, PCDH17, PCDH8, PCDHA2, PCDHA6, PCDHA7, PCDHA8, PCDHA9, PCDHAC1, PCSK2, PDCD1, PDE10A, PDE1C, PDE4B, PDE4D,
PDK2, PDZRN3, PEX5L, PHACTR3, PHF21B, PHOX2A, PHOX2B, PHYHIP, PHYHIPL, PIEZO2, PITX2, PKDREJ, PKP1, PLA2G7, PLD5, PLPP4, PLPPR5, PLXDC2, PLXNA1, PLXNB2, PMP22, PNMA8A, POU2F3, POU3F3, POU4F2,
PPAN, PPAN-P2RY11, PPP1CA, PPP1R26, PPP1R3C, PRDM13, PRDM16, PRIMA1, PRKG1, PRLHR, PROC, PROKR1, PRR19, PRRX2, PRUNE2, PSD3, PTF1A, PTPN14, PTPN5, PTPRB, PTPRD, PTPRK, PTPRM, PTPRN, PTPRN2,
PTPRO, PTPRT, PTPRZ1, RAB32, RAB37, RAD21L1, RADIL, RALYL, RASA3, RASGRF1, RASSF10, RAX, RBFOX1, RBFOX2, RBM24, RELN, REXO1, RGMA, RGS12, RGS17, RHBG, RIMS4, RND3, RNF150, RNF180,
RNF220, ROBO2, ROBO3, RORA, RSPO2, RSPO4, RYR1, RYR2, SALL1, SCARF2, SCGB3A1, SCGN, SCHIP1, SCN9A, SCRT2, SCUBE1, SDK1, SERTM1, SFRP1, SFRP2, SGCE, SGSM1, SH3GL3, SHANK3, SHISA2,
SHISA6, SHISA9, SIM1, SIM2, SIX3, SIX6, SKOR1, SLC13A5, SLC16A12, SLC18A3, SLC22A3, SLC22A5, SLC24A4, SLC25A18, SLC25A21, SLC25A37, SLC30A2, SLC32A1, SLC35F3, SLC35G2, SLC45A1, SLC4A3, SLC6A11, SLC6A15, SLC6A2,
SLC6A3, SLC9A2, SLCO2A1, SLCO4A1, SLIT2, SLIT3, SMTNL2, SNAP25, SNAP91, SNCA, SNX31, SNX7, SOD3, SORCS3, SOX1, SOX11, SOX14, SOX17, SOX21, SOX8, SOX9, SP5, SP8, SP9, SPAG17,
SPAG6, SPART, SPEF2, SPHKAP, SPIRE2, SPOCK1, SPTBN4, SRCIN1, SRD5A2, SRGAP3, ST6GAL2, ST6GALNAC3, ST6GALNAC5, ST8SIA3, STC2, STEAP2, STX1A, SULT4A1, SVEP1, SYDE1, SYN2, SYNDIG1, SYNDIG1L, SYT15, SYT15B,
SYT7, TAC1, TAFA2, TAFA4, TAFA5, TBX15, TBX18, TBX2, TBX20, TBX3, TBX5, TBXT, TCERG1L, TCF15, TEAD1, TEKT3, TFAP2A, TFAP2B, TFAP2C, TFAP2D, THBD, THBS4, TJP1, TLL1, TLX3,
TMC7, TMEM132C, TMEM171, TMEM176B, TMEM179, TMEM215, TMEM74B, TNXA, TNXB, TPD52L1, TPPP3, TRIL, TRIM47, TRIM67, TRPA1, TRPM1, TTBK1, TTC28, TUBB2B, TUBB3, TUSC3, TVP23A, TWIST1, UBE2J2, UBTD1,
UCP1, UNC5C, UNC5D, UNCX, UNKL, USH1C, VAX1, VAX2, VGLL2, VIPR2, VWDE, WASF3, WDR18, WNK2, WNT2, WNT5A, WNT9B, WSCD1, WT1, WTIP, WWC2, XKR4, YBX2, ZC3H12D, ZFP2,
ZFP3, ZFP42, ZFPM2, ZIC1, ZIC4, ZIC5, ZNF454, ZNF471, ZNF486, ZNF506, ZNF536, ZNF618, ZNF667, ZNF679, ZNF722, ZNF735

Study: PMC9304422
